mmu-miR-5113
Mus musculus, DIANA-TarBase v9

Targets supported by HITS-CLIP (11):
Sf1, Mphosph10, H1f0, Slc2a9, Alox12b, Alg6, Clptm1l, Gramd2b, Taf5, Cpeb2, Suz12
